# ATF7 human tf ARCHS4 coexpression

Organism: Homo sapiens
Source: Enrichr library ARCHS4 TFs Coexp
Set type: genes whose expression correlates most with the named gene across public RNA-seq samples
Resource: http://amp.pharm.mssm.edu/archs4

Genes (299):
GBF1, SRRM2, ZFTRAF1, TMEM204, THRA, SSPN, SYNM, SPDYE21, AMD1P3, AGO4, TPP1, GOLGA8Q, SLC39A11, CREBL2, CICP24, PRPF8, YTHDF3, PIGO, RP11-392E22.5, LAMA2, RP11-488L18.4, CREB3L2, YEATS2, RP11-274B21.2, RP11-1221G12.2,
RP11-403I13.4, POLDIP2, PCBP2, PFN4, RP4-603I14.3, MTCL2, SKI, CALCOCO1, LMOD1, HAPSTR1, PTCHD3P1, POM121, FBRS, NFIC, KANSL1, SETD5, MLXIP, FMO2, GNS, PTPN23, EFCAB14, GOLGA8S, RAB5B, CHD2, ZBED3,
NAA60, ZNF527, NUMA1, SORBS3, NXF1, RP11-56M3.1, MTND4P11, RP11-903H12.5, SCAMP1, RP11-236F9.2, TBC1D2B, IFITM4P, HGSNAT, H3-7, KIAA0040, RP11-51L5.2, GOLGA8M, POLR1HASP, GOLGA8K, RAI2, RPL7L1P3, DOCK1, FAM91A1, EGFLAM, CSPG4P10,
AP000295.9, ZBTB7A, DVL3, TRIM17, CSPG4P11, CYP4F29P, RUSF1, SMOC2, BAZ2A, CNTNAP3P2, RP11-30L15.4, DELE1, GSTM5, LAMA4, CCDC179, OSR2, INKA1, CICP14, OXSM, RP11-123K3.4, RP11-382B18.5, SEC16B, CAMTA2, DES, SPDYE1,
RP11-793H13.10, RP5-1052I5.2, TLN1, C1QTNF3-AMACR, PDGFRA, SOS1, PINK1, LDLRAD4, AKAP13, R3HDM2, TNS1, NFIX, EXOC7, AC093724.2, SRCAP, NEMP2, KRT8P13, RNASE4, TSNAXIP1, CD99P1, RP11-106M3.2, FAM91A3P, WASH5P, CACNA2D2, SF1,
ATN1, TUT1, SGCG, CTDSP2, THBS3, RP11-84A14.6, WFIKKN2, ADCY6, SPOP, CIC, STIM1, LAMB2, NR2C2, RIC1, MSH5-SAPCD1, SMG7, MINK1, SNED1, ZNF211, RP11-505K9.4, BMPR2, RERE, PCNPP5, CTB-167G5.7, PGDP1,
AC004381.8, MEF2D, CTD-2104P17.1, RP11-632K20.6, FZD1, AC005779.2, RP11-574E24.3, ABCA8, FCF1P2, ISLR, ARHGAP17, UBE2FP1, TIE1, BET1L, XX-FW81066F1.2, SPMIP3, RP11-403I13.9, ZHX3, NID1, ARK2N, AC027682.1, PER1, CLSTN2, ATXN1L, PACS1,
SMCR8, GFOD3P, HCG9P5, CCDC191, CLCN6, TRDMT1, CTD-2547E10.6, ECHDC2, YBX3, MT-ND5, PLAGL1, SETD7, RP11-343C2.7, MYADM, CSPG4P13, RP11-403P17.5, RP5-937E21.8, LMAN1L, RP11-126D17.1, MLLT6, NBPF1, CDRT15, USP40, ATP11A, DEFB109A,
CTDSP1, RIPOR1, USP24, SELENON, KMT2D, ST6GALNAC4P1, TMEM94, NFAT5, KLF14, NEK9, GOLGA8N, SPEN, ATE1OSP, PDPK2P, PHF12, RAPGEF3, MAN2A2, DMTF1, FIP1L1, MBD6, LTBP3, TAB3, SYTL4, RP11-458D21.5, SNX18P3,
BMS1P3, SNX18P26, FKBP5, AC005189.6, TBC1D4, NCOR2, ADD1, AP000593.6, ASLP1, CHD8, PDPR, RP11-23J9.7, ZNF623, TRAV39, CNTLN, HERC2P2, RBM28, ZNF142, SH3PXD2A, RANBP9, RP11-369G6.2, CYP4F35P, TRIOBP, ARNT, WNK1,
ZSWIM8, COL15A1, NUP133, MROH1, TBC1D3P5, ITGA9, ATXN7, TGOLN2, AF011889.5, RHOBTB2, OR2A1, ZDHHC8, ZNF222, PODN, MYL9, NCSTN, TPCN1, ATXN2L, EP300, FOXN3, SEC16A, HUWE1, KIZ, GLUD1P6, POLR2MP1,
TNS2, VPS11, VPS37B, RAB2B, SCAF8, PLBD2, OR2C3, LENG8, UTP14A, WDTC1, DCN, RNF112, THSD1, AC243687.1, ZSCAN32, BICD1, PDGFRB, BMS1P7, ANKHD1-EIF4EBP3, USP54, NEURL4, RP11-141C7.5, CCDC200, EDC3
